Organism: Mus musculus
Source: miEAA, GO Annotations indirect mature

microRNAs (29):
mmu-miR-136-5p, mmu-miR-3108-5p, mmu-miR-425-5p, mmu-miR-665-3p, mmu-miR-467f, mmu-miR-539-5p, mmu-miR-382-5p, mmu-miR-362-3p, mmu-miR-1195, mmu-miR-7018-3p, mmu-miR-1843b-5p, mmu-miR-329-3p, mmu-miR-1894-3p, mmu-miR-669c-3p, mmu-miR-804, mmu-miR-9-5p, mmu-miR-3082-5p, mmu-miR-7068-3p, mmu-miR-7023-3p, mmu-miR-759, mmu-miR-466i-3p, mmu-miR-140-5p, mmu-miR-5135, mmu-miR-466q, mmu-miR-3089-5p,
mmu-miR-340-5p, mmu-miR-139-5p, mmu-miR-764-3p, mmu-miR-466f-3p

microRNA set: protein phosphatase 2B binding (GO:0030346)
